Organism: Canis lupus familiaris
Source: Gene Ontology annotations
Aspect: molecular function
Evidence codes: IBA biological aspect of ancestor; IEA electronic annotation

Genes annotated directly (2):
- LPCAT3: enables, IBA; IEA
- MBOAT7 (membrane bound O-acyltransferase domain containing 7): enables, IBA; IEA

Further genes annotated to more specific terms (14):
- ABHD4 (abhydrolase domain containing 4, N-acyl phospholipase B)
- ABHD5
- ABHD8 (abhydrolase domain containing 8)
- AGPAT1 (1-acylglycerol-3-phosphate O-acyltransferase 1)
- AGPAT2 (1-acylglycerol-3-phosphate O-acyltransferase 2)
- AGPAT3 (1-acylglycerol-3-phosphate O-acyltransferase 3)
- AGPAT4 (1-acylglycerol-3-phosphate O-acyltransferase 4)
- AGPAT5 (1-acylglycerol-3-phosphate O-acyltransferase 5)
- GPAT3
- LCLAT1
- LPCAT1
- LPCAT2
- LPCAT4
- PNPLA3 (patatin like phospholipase domain containing 3)

GO term: lysophospholipid acyltransferase activity
Catalysis of the transfer of acyl groups from an acyl-CoA to a lysophospholipid.
Identifier: GO:0071617
Parent terms: is a acyltransferase activity, transferring groups other than amino-acyl groups
Child terms with annotated genes: lysophosphatidic acid acyltransferase activity (14)
